Organism: Candida albicans SC5314
Source: Gene Ontology annotations
Aspect: molecular function
Evidence codes: IBA biological aspect of ancestor; IEA electronic annotation

Genes annotated directly (2):
- RIB4: enables, IEA
- RIB5: enables, IBA

GO term: riboflavin synthase activity
Catalysis of the reaction: 2 6,7-dimethyl-8-(1-D-ribityl)lumazine + H+ = 5-amino-6-(D-ribitylamino)uracil + riboflavin.
Identifier: GO:0004746
Synonyms: vitamin B2 synthase activity
Parent terms: is a transferase activity, transferring alkyl or aryl (other than methyl) groups
